Golgi to plasma membrane protein transport (GO:0043001)
Drosophila melanogaster, FlyEnrichr library GO Biological Process GeneRIF Predicted zscore

Set type: genes predicted for the term from their co-expression with genes already linked to it

Genes (19):
Arp3, brn, Cdc42, cpa, cpb, CycY, drk, Git, hyx, IntS14, Manf, Pp1-87B, Rae1, sax, Sec6, sqh, Ssu72, Vang, vimar
